regulation of carbohydrate catabolic process
Homo sapiens, Harmonizome dataset GO Biological Process Annotations 2025

Any process that modulates the frequency, rate, or extent of the chemical reactions and pathways resulting in the breakdown of carbohydrates. (Gene Ontology, GO_0043470)

Link: http://amigo.geneontology.org/amigo/term/GO:0043470
Set type: biological process
Association: gene-biological process associations from curated gene annotations
Measurement: association by literature curation

Genes (14):
MAP4K2 JMJD8 HIF1A PRKAG3 OGT TIGAR EIF6 SLC2A6 ARL2 PRKAG1 SCARB2 EP300 PRKAG2 ZBTB7A
